# succinate-CoA ligase (ADP-forming) activity

Organism: Dictyostelium discoideum
Source: Gene Ontology annotations
Aspect: molecular function
Evidence codes: IBA biological aspect of ancestor; IEA electronic annotation

Catalysis of the reaction: ATP + succinate + CoA = ADP + succinyl-CoA + phosphate.

Genes annotated directly (2):
- scsC (ATP-specific succinyl-CoA synthetase beta subunit): enables, IEA; IBA
- scsA (GTP-specific succinyl-CoA synthetase alpha subunit): enables, IEA; IBA

Shown not to apply (1):
- scsB (GTP-specific succinyl-CoA synthetase beta subunit): enables, IBA

Identifier: GO:0004775
Parent terms: is a succinate-CoA ligase activity
